# frontal lobe

Organism: Rattus norvegicus
Source: TISSUES (Jensen lab), experiments channel; confidence from 1 to 5
Aspect: BrendaTissueOBO
Further genes annotated only to more specific terms: 1294

Front part of the brain, involved in planning, organizing, problem solving, selective attention, personality and a variety of higher cognitive functions including behavior and emotions.

Genes annotated directly: confidence 1, Array (728):
Chn2, Alg10, Amigo1, Fhl2, Mydgf, Ica1, Gpr161, Mylk2, Rfx5, Ptbp3, Rnaseh2a, Vps26a, Cnpy2, Pnn, Ptgs2, Eci1, Ptprf, Fam241b, Spire1, Opcml, Fabp7, Sirt7, Cct3, R3hcc1, Nr3c1-2,
Nup58, Ppil3, St6gal1, Man2b1, Bgn, Chka, Mras, Coq3, Dgat1, Zfp280d, Pak1, Trappc14, Plaat3, Ralgds, Ifrd1, Acadl, Smc3, Arl6ip4, Pde6d, Eed, Ech1, Rpap2, Ugcg, Lemd2, mt-Nd6,
Fcgr2a, P22k15, Kcnd3, Mrpl50, Rragb, Etfa, Phldb1, Ptprm, Ccndbp1, Tatdn2, Prmt1, Hibadh, Gabra5, Ctbs, Kpnb1, Vcf1, Bet1l, Med1, Tspan17, Gosr1, Cyp7b1, Afp, Ptpra, Washc3, Grik4,
Stk38, Fggy, Aph1a, Edem3, Cptp, Cacnb2, Rictor, Nup88, Vom1r97, Ccnl1, Akap8, Pc, Myl12a, Ncs1, Eif2b5, Rab4b, Nphp1, Ybx3, Cacnb3, Dnajb5, Aldh3a2, Mta1, Cand1, Fryl, Slc11a2,
Scaf4, Wipf3, Bckdhb, Idi1, Mx2, Vamp1, Sdhaf2, Map2k5, Mphosph8, Eif2s3, Golga2, Pip4p1, Dyrk1a, Dlgap3, Tbk1, Zfp326, Xpnpep1, Slc5a6, Alas1, Rab26, Rab12, Prmt7, Paxx, Prr13, Marchf8,
Rab11fip5, Arrb2, Vat1, RT1-S3, Thrsp, Med13l, Ybx1-ps3, Minpp1, Ube2a, Unc119, Gng10, Col1a1, Brcc3, Jup, Slc15a2, Idh1, Rps27l, Hax1, Stk24, Itga7, Cluh, Btg3, Gnrh1, Cd74, Rprd2,
Sos1, Plekha1, Hook1, Zftraf1, Ppp3cb, Nmt1, Eif3m, Atg16l1, Aktip, M0R6H0_RAT, Csrp2, Timm10b, Gyg1, Atp2c1, Ak1, Rbl2, Tbce, Gns, Cgm4, Lrfn4, Kif13a, Atp2b3, Arfgap1, Rabif, Pllp,
Lpar1, Copb1, Fuca1, B4galnt1, Ralb, Cadps2, Ythdc1, Slc30a4, Nr1h2, Brap, Cdk13, St3gal5, Col5a2, Prkaa2, Nktr, Zmym3, Cd47, Sema6b, Mllt10, Cat, Bud31, Zmat3, Slc16a1, Rpp21, Capza1,
Slc16a7, Alox15, KACB_RAT, L1cam, Tcn2, LOC102546572, Hadhb, Gsta4, Zfp423, Flnc, Crmp1, Tcta, Hmga1, Acadvl, ENSRNOP00000051312, Lysmd4, Kcnj11, Acox1, Nell1, Foxn3, Samd4b, Hs6st1, Aifm1, Mpv17l, Ache,
Cpd, Foxk2, Pxmp2, Igf1r, Smim12, Trim32, G3bp2, C19h19orf53, Decr1, Zfp697, Scd, Ppp1r2, Timm17a, Kxd1, Slc7a1, Fmc1, Cipc, Sik2, Ufsp2, Gng7, Sipa1l1, Nfkbia, Nfyb, Gfm1, Gadd45a,
Chp1, Kctd15, Mrpl11, Pnrc2, Scfd1, Ncoa4, Csnk1a1, Ppp5c, Slc35b1, Dpp3, Nfia, Gucy1a1, Phactr4, Tpd52l2, Dcakd, Rap1b, Dync1i2, Phrf1, Mgll, Grb10, Nup153, Pias3, Camk4, Fhip2b, Sgk1,
Gak, Arfrp1, Echs1, Ralgapa1, Ankib1, Ino80e, Emd, Rev1, Tbc1d23, Fxyd1, Ezr, Ap1s1, Fdx1, Ncbp2, Prkar2b, Med6, Scaf1, Loxl1, Slc27a1, Usp37, Trappc10, Nxf1, Ate1, Cryab, Fam135a,
Tmpo, Adarb1, Vcam1, Gabrd, Grin2c, Akap1, Ptpmt1, Aagab, Chrna7, Yif1a, Blmh, Serinc5, Tent4a, Pcsk7, Mims1, Rpn2, Pnrc1, Rad23a, Tnfsf13, Grk2, Ddrgk1, Crygd, Hspb6, Slc25a10, Ankfy1,
Man1a1, Xtbd1, Hspa13, Fam32a, Penk, Rassf2, Syt17, Padi2, Aco1, Pkn1, F1LME6_RAT, Chordc1, Spop, Mark3, Acaa2, Errfi1, Nr2f6, Tmem59, F2r, Efemp1, Cd200, Cdc5l, Rbp4, Ptprc, Phax,
Mfsd12, Faah, Eif2ak2, Eif4e, Camk1, Dpy19l1, Hif1a, Mrpl24, Tnnc2, Plpp1, Atp13a1, Zc3h4, Sord, Cox6c, Cd48, Mpdz, Mrpl58, Tmem218, Akr7a2, Slc12a2, Glg1, Olr59, Ddx50, Ap2a2, Adcyap1,
Mllt3, Cnot2, Rasa2, RT1-Ba, Cyth2, Srd5a1, Rfk, Lztr1, Dkc1, Cibar1, Gng8, Notch1, Aebp1, Cept1, Anxa6, Ruvbl1, Asic2, Sec11a, Aimp2, Aftph, Akap12, Zfp580, Dusp1, Eif2b4, Pdpn,
Atrn, Aggf1, Gabra4, Pias2, Pttg1ip, Pmpca, Tnrc6b, Gls2, Ak4, Slc4a4, Hikeshi, Slc25a17, Polr1d, Myl9, Ucp2, Papss1, Cd82, Zfp775, Pdcl, Maco1, Vamp3, Gramd4, Dclk1, Fbxw5, Cuta,
Ptpn2, Dgka, Tvp23b, Serpine2, Ctsh, Mrps14, Tcf12, Inf2, Vezf1, Hsd11b1, Dlgap4, Plcb4, Il33, Evi5, Dgcr6, Scn3a, Grik2, Ubac2, Scamp1, Arf6, Tmed10, Psma3, Arpc4, Tns3, Tmem205,
Uso1, Nfe2l2, Smn1, Ppp1r21, Khdrbs1, Vhl, Snd1, Dnaaf9, Rnf130, Ercc1, Igbp1, Tmem214, Prlr, Maea, Pggt1b, Eif2b1, Uqcc4, Acat2, Slc41a2, Pygm, H2ax, Zdhhc5, Sh3gl3, Imp3, Cacna1d,
Btg2, Ak3, Tagln, Arpc5l, Slc4a7, Ece1, Fcgrt, Phb1, Snx4, Id3, Acsl6, Bet1, Gria4, Ykt6, Chrm3, Wdr74, Aif1, Zfp692, Bpnt1, Ubr5, Dnpep, Capn2, Vgf, Schip1, Reln,
Rb1, Rnh1, Fbxo38, Kctd20, Polr2g, Tac1, Gpc1, Skic8, Pcmtd1, Mmadhc, Pdcd10, Abcb6, Spr, Ifitm10, Furin, Cs, S100a10, Gps1, Spint2, Fntb, Chd2, Stat2, Rcn3, Nectin1, Acsl1,
Parp2, Pafah1b2, Pigf, Fn3k, Fbxo21, Gpc3, Tor1aip1, Mtmr7, Pcmtd2, Anxa2, Nqo1, Gip, C9h2orf69, Ubr1, Pou3f3, Stx4, Mgat1, Hagh, Paqr3, Wiz, Rbm10, Exoc2, Krt10, Map4k1, Dgkh,
Slco1a2, Ddah1, Ednrb, Trappc1, Chkb, Mtdh, Prl8a7, Zfp148, Per2, Myt1l, Fam216a, Tlcd5, Hnrnpd, Gstt2, Serp1, Ppp6c, Kars1, Ssbp1, Plod3, Mapk9, Ulk2, Plcg1, Sds, Dlat, Tmem69,
Grik5, Adam17, Hmgb2, Sfpq, Tmem183a, Zfp622, P2ry12, Cby1, Ift25, Aldh2, Mxi1, Adipor2, Prim1, Mapre1, Ggh, Pcsk6, Hdhd2, Ssbp2, Slc1a2, Nae1, Rnpep, Mrpl45, Nnt, Ube2q2, Dpysl2,
Vps45, Plrg1, Cpq, Kcnj4, Stmp1, Tnfrsf21, Pkp4, Manea, Add3, Eif3d, Slc25a1, Impa1, Ero1b, Aadat, Aqp4, Dcn, Lypla1, Pten, Tubgcp4, Ptpro, Macroh2a1, Ing4, Hgf, Rassf5, Gsk3b,
Dzip3, Mtpn, Igfbp6, Gnaz, Nog, Prpsap2, Cited2, Myadm, Tufm, Pik3r1, Fgf9, Dlg1, Csad, Twf1, Cr1l, Pet100, Ca4, Slc24a2, Mios, Pcm1, Eif2b3, Apc, Madd, Sh2b1, Tmem126b,
Ghr, Slc37a4, Zmym4, Sult1a1, Cyp2d4, Ugdh, Plaa, Ptgfrn, Abracl, Pnlip, Myrf, Ube2i, Rnase4, Csnk2a1, Pld1, Znrf1, Sart3, Dmac2, Mybbp1a, Cnn3, Nek7, Mrpl23, Vps33b, Fkbp3, Dpysl4,
Rfc4, Kcnc3, Nfyc, Sqle, Litaf, Ppp2r3a, Ahnak, Taf9b, Rab33b, Itgb1, Fah, Stx5, Gphn, Bicd2, Man2c1, Rhoa, Lipa, Pold3, Acy1, Mrps6, Lin7b, Dlg4, Or10al7, Aopep, Klf10,
Ciao1, Entpd2, Trappc6b, Mapk6, Dhx36, C1qbp, Sumo1, Phf20, Rims1, Limk1, Pdgfra, Dnm2, Crot, Ppa2, Rab5b, Slc32a1, Rala, Mms19, Dlgap1, Dnajb9, Bdh1, Plec, Mtmr10, Atosb, Cpt1a,
Fbxo22, Endod1, Lxn

Genes annotated directly: confidence 2, Array (508):
Aatk, Abcd3, Abi2, Acly, Acsl3, Acsl4, Adcy2, Add1, Adgrl2, Adh4, Adissp, Agrn, Agtpbp1, Akr1b1, Akt1, Alcam, Aldh7a1, Amd1, Amfr, Anapc5, Anp32a, Ap2b1, Ap2s1, Ap3m2, Apba2,
Apod, Aprt, Arc, Arf1, Arf4, Arf5, Arl1, Arl3, Arpp21, Atp2b2, Atp5f1a, Atp5f1d, Atp5mc2, Atp6ap1, Atp6v1f, Atp9a, Auh, Azin1, B2m, Bad, Becn1, Bex3, Bhlhe41, Bin1, Bloc1s2,
Bnip3l, Btg1, C17h5orf24, C1qb, Ca2, Cabp1, Cacna2d1, Cadps, Calb1, Camk2d, Camk2n1, Camkk1, Camkv, Capza2, Ccdc124, Cd24, Cd59b, Cd63, Cd9, Cdc123, Cdc34, Cdc37, Cdh22, Cdipt, Cdk16,
Cdk17, Celf1, Ces1d, Chgb, Chmp1a, Churc1, Ciao2b, Ckmt1, Clcn3, Clns1a, Clta, Cltb, Cnbp, Cnih2, Cnp, Cnr1, Cnrip1, Cntnap1, Copb2, Cops7a, Cops8, Cplx1, Cplx2, Cpsf7, Crip2,
Cript, Csde1, Csnk2b, Cspg5, Csrp1, Cstb, Ctdsp1, Ctsd, Ctsl, Ctss, Cxcl14, Cxxc5, Cyb5a, Cyfip2, Dact2, Dad1, Dars1, Dbi, Dbp, Dcaf6, Dctn1, Ddt, Ddx39b, Ddx3x, Ddx46,
Dgkz, Dhx9, Dlst, Dnajc5, Dnm1l, Dock9, Dync1h1, Dync1i1, Dync1li2, Edf1, Eef1g, Eif2s1, Eif3b, Eif5, Eloc, Elovl5, Eno2, Enpp2, Ergic1, Evl, Fabp3, Fabp5, Fdft1, Fdps, Fez1,
Fis1, Fnta, Foxg1, Fyn, Gabarap, Gabarapl2, Gabrb2, Gad1, Gamt, Gap43, Gatm, Gdi1, Gdi2, Glud1, Gnai2, Gnl3, Gnptg, Got1, Got2, Gpd2, Grb2, Gria1, Gria2, Gria3, Grm3,
Grn, Gsta1, Gstm1, Gstm2, Gstp1, Gtf3c1, Gucy1b1, H2az1, Hdac2, Hgs, Hiat1-ps1, Higd1a, Hivep2, Hmgb1-2, Hmox2, Hnrnpa1, Hnrnpu, Hpca, Hsd17b12, Hsp90b1, Hspe1, Huwe1, Id2, Idh2, Idh3g,
Igf1, Igf2, Igfbp2, Ina, Inpp4a, Itih3, Itm2b, Itpka, Itpr1, Ivd, Kcnab2, Kcnc1, Kcnc2, Kctd13, Kif3c, Klf9, Klhdc3, Lamp1, Lamp2, Ldha, Lhx2, LOC100911361, LOC103690022, Lrpap1, Lsamp,
Lta4h, Mag, Mal, Maob, Map1a, Map1lc3a, Map1lc3b, Map3k12, Mapk14, Mapk8ip2, Marcks, Mat2a, Matr3, Mcrs1, Me1, Mfge8, Mfsd6, Mgst3, Micos13, Mif, Mrpl13, Mrpl3, Msmo1, Mtarc2, Mtch2,
Mycbp2, Naa20, Naca, Nalcn, Nap1l1, Nap1l4, Ncam1, Ncdn, Ndrg3, Ndufa5, Ndufaf3, Ndufb11, Ndufb2, Ndufb3, Ndufb6, Ndufc1, Ndufc2, Ndufs4, Nefh, Nefl, Nefm, Nenf, Nfib, Nme1, Nolc1,
Nos1ap, Npm1, Nptx1, Nptx2, Npy, Nr1d2, Nr2f1, Nr4a1, Nrcam, Nrn1, Nrxn3, Nsfl1c, Ntm, Ntrk2, Ntsr2, Nucb1, Nudc, Nudt4, Nup62, Odc1, P4hb, Pafah1b1, Pcbp4, Pcmt1, Pcna,
Pcp4, Pdap1, Pde4b, Pdhb, Pdk2, Pdp1, Pdzd4, Pea15, Pfdn2, Pfn1, Pgrmc1, Phb2, Pi4kb, Pin1, Pip5k1c, Pitpna, Pitpnb, Plcb1, Plcl1, Plekhm2, Plekho1, Plpp3, Pmepa1, Pmpcb, Pnpo,
Polr2f, Polr3k, Pomp, Por, Ppm1a, Ppm1b, Ppp1ca, Ppp1cc, Ppp1r16b, Ppp1r1a, Ppp1r9b, Ppp2r2a, Ppp2r2b, Ppt1, Prdx1, Prdx3, Prdx6, Prickle2, Prkar1a, Prkcz, Prpsap1, Psat1, Psma1, Psma2, Psma4,
Psma7, Psmb1, Psmb2, Psmb6, Psmc1, Psmc4, Psmc5, Psmd11, Psmd2, Psme1, Ptk2, Ptma, Ptn, Ptov1, Ptpn1, Ptpn5, Ptprs, Ptprz1, Pvalb, Pygb, Qdpr, Rab11a, Rab11b, Rab28, Rab3b,
Rab6a, Rabac1, Rabep1, Rabgap1l, Rabggtb, Rac1, Rack1-2, Raf1, Ralbp1, Rapgef4, Rasl11b, Rbbp7, Rchy1, Rcn2, Reep2, Resp18, Rgcc, Rheb, Rhob, Rnf112, Rnf157, Rpl10a, Rpl14, Rpl15, Rpl18,
Rpl22, Rpl23a, Rpl36, Rplp0, Rps25, Rraga, S100a1, Samd1, Scarb1, Scg2, Scn1a, Scn1b, Scp2, Sdc4, Sdcbp, Sdha, Sec61b, Sec62, Serinc3, Sfxn3, Sh3kbp1, Sirt2, Slc12a5, Slc25a11, Slc25a23,
Slc25a3, Slc25a5, Slc2a1, Slc3a2, Slc6a1, Slc6a8, Snf8, Snn, Snrnp70, Socs7, Sorbs2, Speg, Sqstm1, Srpk2, Srsf11, Srsf2, Ssb, Ssr3, Ssr4, Stk25, Stk39, Stmn4, Strn4, Stx12, Stx1b,
Stxbp1, Suclg1, Sv2a, Syn2, Synj1, Syt5, Taf10, Tango2, Tcf4, Tesc, Tjp1, Tkt, Tmbim6, Tmed2, Tmeff1, Tmem47, Tnk2, Tom1l2, Tomm20, Tomm6, Tpd52, Tpm1, Tpp2, Tprg1l, Tra2b,
Trim3, Trim63, Trim8, Tsc2, Tspan3, Tst, Tuba4a, Tubb2b, Txn2, Txnl1, Txnrd1, Tyro3, Uba52, Ube2b, Ubqln1, Ubxn1, Ugt8, Uqcc2, Uqcrc2, Use1, Usf1, Vamp2, Vcp, Vmp1, Vps29,
Wdfy3, Wsb2, Ylpm1, Zfand6, Zfp106, Zfp180, Zfp36l1, Zranb2

Genes annotated directly: confidence 0, Array (367):
A2m, Abat, Abcc8, Abhd14b, Acaa1a, Acadm, Actr2, Acvr1c, Adcy3, Adcy6, Adra2c, Akap5, Akr1c3l1, Aldh1a1, Aldh1l1, Amacr, Amelx, Ampd3, Ankrd24, Anxa1, Ap3m1, Ap4s1, Apbb3, Apeh, Apmap,
Arhgef7, Arl2, Arl6ip6, Arr3, Arsb, Atic, Atrx-2, Atxn7l3, B3galt5, B3glct, Bacc1, Bbip1, Bcl2, Bid, C3, C4bpb, Cacna1g, Camkk2, Camlg, Cask, Cbx5, Ccdc141, Ccdc88c, Cckbr, Ccn1,
Ccnc, Cd1d1, Cd38, Cd53, Cdk4, Cebpb, Cenatac, Cep95, Cfp, Cgrrf1, Cirbp, Cit, Cmss1, Cnksr3, Cntn1, Cntn6, Col11a1, Col1a2, Col4a5, Cpa2, Cpt2, Crcp, Creg1, Crlf2, Csap1,
Cspp1, Cth, Ctps2, Ctsc, Ctsk, Cux1, Cxcr4, Cyp17a1, Cyp26b1, Cyp4f6, D4AED7_RAT, Dab2, Ddit3, Ddx21, Dhrs7b, Dlg2, Dpp4, Eaf1, Efna1, Egln3, Egr2, Ehf, Eif2b2, Eif2d, Eif4e2,
Elp4-ps1, Epb41, Ercc8, Esrra, Eva1a, Exoc6, Exoc7, Exosc9, Fam219b, Farsa, Fbxo30, Fez2, Fgfbp3, Fhip2a, Fmo1, Folh1, Fra10ac1, Frmd6, Fstl1, G0s2, Gabra3, Gabrg1, Gad2, Galt, Gbp2,
Gcnt1, Gfi1, Ginm1, Gne, Gon7, Gorasp1, Gpalpp1, Gpr12, Gpt, Grin3a, Grm1, Grm7, Gskip, Gsr, Gtf2b, Gtf2f2, Gzmn, Hbp1, Hcn1, Hint1, Hip1, Hivep1, Hmgcl, Hmgcs2, Hnmt,
Hnrnpm, Hps3, Hsd17b10, Htr2a, Id1, Ifnar1, Ifngr1, Igf2r, Il18, Il6r, Insrr, Ints13, Iqgap2, Jag1, Kat5, Kcnab3, Kcnc4, Kcnj13, Kcnj14, Kcnj15, Kcnj3, Kcnk3, Kcns3, Kcnt1, Kcnv1,
Kdm3a, Kit, Klk6, Lama1, Lamb2, Laptm4a, Lbh, Lbr, Lcat, Leo1, Lepr, Lgals1, Lgals9, Limk2, Lmna, Lrch4, Lrrc7, Ltbp1, Ly6c, Magt1, Map4k4, Mark1, Max, Maz, Mcf2l,
Med25, Med4, Medag, Mep1a, Mgat2, Mgp, Mmrn1, Mpst, Mpzl1, Mrpl40, Mrpl44, Mtfr1, Mtrf1l, Myl7, Naa15, Nipbl, Nipsnap2, Nme4, Nol3, Nox4, Npy5r, Nr3c2, Nr4a2, Nrbp1, Nrg2,
Nsdhl, Nubpl, Nup155, Nup54, Ormdl2, Oxnad1, P3h4, Pah, Paip1, Pank2, Papss2, Paqr7, Pde3b, Pdhx, Pdzd11, Pgap2, Phf3, Pim3, Plat, Plcd4, Pld2, Plpp2, Ppip5k2, Ppp1r36, Prkd3,
Prl8a4, Psme4, Ptpn3, Ptpn6, Ptprr, Pts, Pygl, Pzp2, Qpct, Rab13, Rab3c, Rab3ip, Rab8b, Rabggta, Rasa1, Rbmx, Rgs14, Rgs8, Rida, Rilpl2, Rock2, Rom1, Rpa3, Rph3a, Rph3al,
Rps6kb1, Rsph1, RT1-M3-1, Ryk, S1pr1, Scaf8, Scgb2a1, Sdc2, Sele, Semg1, Septin4, Serpinb9, Setd6, Sh2b3, Sh3gl1, Shisa4, Sin3b, Skida1, Slbp, Slc12a1, Slc13a3, Slc14a1, Slc25a20, Slc25a26, Slc25a30,
Slc35a1, Slc35f6, Slc4a1, Slc4a3, Slc6a6, Slfn5, Smad4, Smc4, Snrpb, Sod3, Sox10, Spast, Srd5a3, Srgn, Ss18, Ssrp1, St6galnac3, Stambp, Stard8, Sts, Stxbp5, Sult1d1, Sult5a1, Supv3l1, Svbp,
Svil, Sycp3, Syngr2, Tac3, Tacr3, Tbc1d2b, Teddm1a, Tgm4, Tjp2, Tle1, Tle4, Tmem255b, Tmigd3, Tmod1, Tmsb15b2, Tmt1b, Tns2, Tpbpa, Tpm4, Trib3, Ttc8, Tulp1, Txnip, Txnl4b, Ube2e3,
Uck2, Unc50, Uox, Vip, Vom2r53, Vsir, Vtn, Wbp4, Wdr35, Xylt2, Zcchc8, Zeb1, Zfp111, Zfp386, Zfp426, Zhx2, Zup1

Genes annotated directly: confidence 3, Array (103):
Atp1b1, Mapt, Mpc1, Rps4x, Prkcb, Snrpn, Scg5, Ppp2cb, Cpe, Rpl37l1, Atp2a2, Gnao1, Ddn, Pgk1, mt-Nd5, Eif4a2, Sparc, Rps6, Tecr, Slc25a4, Cltc, Pgam1, Glul, Ldhb, Hba-a2,
Sub1, Rpl24, Eef2, Ckb, Atp5f1e, Ppp3ca, Gnb1, mt-Nd4, Rps3, Mobp, Ap2m1, LOC102555453, Pam, Hnrnpa2b1, Atp5pf, Mrfap1, Rpl9, Map2, Tmsb4x, Tsc22d1, Hmgcs1, Tf, Rpl32, Aplp2, Tagln3,
Rpl5, Sst, Rpl27, Mt3, Uqcrfs1, Rpl31, Cst3, Ywhaq, Pja2, Stx1a, Rps8, Cox8a, Rpl17-2, Atp1a2, Rpl26, Prkacb, Ppp1cb, mt-Co2, Gde1, Cd81, Rps3a, Rpl11, Psmb5, mt-Nd1, Ndrg2,
Thy1, Ywhah, mt-Cytb, Eef1a1, Rpl18a, Egr1, Slc1a3, Prkar1b, Chn1, Olfm1, Aldoc, Rpsa, Stmn1, Plp1, Scg3, Mdh2, Atp6v1d, S100b, Cycs-ps9, Mbp, Psap, mt-Nd2, Rpl4, Rps23, Ttc3,
Nrgn, Rpl7a-2, Rps16

Identifier: BTO:0000484
Parent terms: part of cerebral lobe
Child terms with annotated genes: prefrontal cortex (2928)
